Gene list: Dyspepsia
Species: Homo sapiens
Database: Enrichr library DisGeNET
Set type: genes associated with a disease
Resource: https://www.disgenet.org

Genes (24):
ATP12A, ATP4A, COMT, CRH, FHIT, GAST, GNB3, GSTK1, HLA-DQB1, IL17A, IL17F, LEP, MCM5, MIF, PTGS1, S100A8, SERPINB2, SERPINE1, SLC6A4, SLCO6A1, SSTR3, TLR2, TRPV1, VMA21
